# PMID23639540C13r

Organism: Homo sapiens
Source: Probes & Drugs

Targets (11):
- TGFBR1 (transforming growth factor beta receptor 1): inhibitor; biochemical pActivity 7.12
- ACVR1 (activin A receptor type 1): inhibitor; biochemical pActivity 8.3
- BMPR2 (bone morphogenetic protein receptor type 2): biochemical pActivity 5.63
- KDR (kinase insert domain receptor): biochemical pActivity 5.82
- BMPR1A (bone morphogenetic protein receptor type 1A): inhibitor; biochemical pActivity 8.3
- TGFBR2 (transforming growth factor beta receptor 2): biochemical pActivity 7.82
- ACVR1B (activin A receptor type 1B): inhibitor; biochemical pActivity 6.74
- BMPR1B (bone morphogenetic protein receptor type 1B): inhibitor; biochemical pActivity 8.3
- BMP4 (bone morphogenetic protein 4): cellular pActivity 7.6
- PRKAB1 (protein kinase AMP-activated non-catalytic subunit beta 1): biochemical pActivity 6.02
- ACVRL1 (activin A receptor like type 1): inhibitor; biochemical pActivity 8.3
